GO term: histamine catabolic process
Species: Xenopus tropicalis
Database: Gene Ontology annotations
Description: The chemical reactions and pathways resulting in the breakdown of histamine, a physiologically active amine, found in plant and animal tissue and released from mast cells as part of an allergic reaction in humans.
Identifier: GO:0001695
Synonyms: histamine breakdown; histamine catabolism; histamine degradation
Parent terms: is a histamine metabolic process; is a biogenic amine catabolic process; is a imidazole-containing compound catabolic process
Aspect: biological process
Evidence codes: ISS sequence or structural similarity

Genes annotated directly (1):
- hnmt (histamine N-methyltransferase): acts upstream of or within, ISS
